# arachidonate 15-lipoxygenase activity

Organism: Rattus norvegicus
Source: Gene Ontology annotations
Aspect: molecular function
Evidence codes: IBA biological aspect of ancestor; IDA direct assay; IEA electronic annotation; ISO sequence orthology; ISS sequence or structural similarity

Catalysis of the reaction: arachidonate + O2 = (5Z,8Z,11Z,13E)-(15S)-15-hydroperoxyicosa-5,8,11,13-tetraenoate.

Genes annotated directly (4):
- Alox12 (arachidonate 12-lipoxygenase, 12S type): enables, IEA; ISS; IBA; ISO
- Alox12e (arachidonate 12-lipoxygenase, epidermal): enables, IBA
- Alox15 (arachidonate 15-lipoxygenase): enables, IDA PMID:8444196; IEA; IBA; ISO
- Alox15b (arachidonate 15-lipoxygenase, type B): enables, IDA PMID:23382512; IEA; IBA; ISO

Identifier: GO:0050473
Parent terms: is a oxidoreductase activity, acting on single donors with incorporation of molecular oxygen, incorporation of two atoms of oxygen
